Phenotype: nasal cartilage hypoplasia
Species: Mus musculus
Database: Mouse Genome Informatics, Mammalian Phenotype annotations of single-gene genotypes
Description: decrease in the number of normal cells in normal arrangement in any of the hyaline cartilaginous components of the nose, typically resulting in decreased size
Identifier: MP:0031450
Synonyms: hypoplastic nasal cartilage; hypoplastic nasal cartilages
Parent terms: is a abnormal nasal cartilage morphology
Child terms with annotated genes: nasal septum cartilage hypoplasia (1)

Genes whose perturbation gives this phenotype (2):
- Csgalnact1 (chondroitin sulfate N-acetylgalactosaminyltransferase 1): Csgalnact1<tm1.1Migar>/Csgalnact1<tm1.1Migar> PMID:30459452
- Hhat (hedgehog acyltransferase): Hhat<Tg(TFAP2A-cre)1Will>/Hhat<Tg(TFAP2A-cre)1Will> PMID:23055936

Further genes annotated to more specific terms (1):
Cdon
